Non-small cell lung cancer metastatic
Homo sapiens, Enrichr library DisGeNET

Set type: genes associated with a disease
Resource: https://www.disgenet.org

Genes (42):
ABCC2, ACKR3, ALK, BRCA1, BTF3P11, CCND2, CDK2, CDKN2A, CHFR, CHRNA3, CXCL12, CXCR4, EGFR, EML4, EPB41L3, EPCAM, ERCC1, ESR1, FLT1, FOXM1, KISS1, KISS1R, KRAS, MET, MIR148A,
MIR200A, MIR29B1, MIR29B2, MMP9, MTDH, MTHFR, PAX8, PIK3CA, ROS1, S100A14, S100A7A, SPP1, TGFBI, TNFRSF11A, TNFRSF11B, TP53, TYMS
